Organism: Homo sapiens
Source: Probes & Drugs

Targets (9):
- ALDOA (aldolase, fructose-bisphosphate A): biochemical pActivity 6.34
- FBXO3 (F-box protein 3): biochemical pActivity 6.59
- FFP: biochemical pActivity 4.25
- GAA (alpha glucosidase): biochemical pActivity 5.15
- GFER (growth factor, augmenter of liver regeneration): biochemical pActivity 5.69
- KMT2A (lysine methyltransferase 2A): biochemical pActivity 4.65
- MEN1 (menin 1): biochemical pActivity 4.65
- PHKA2 (phosphorylase kinase regulatory subunit alpha 2): biochemical pActivity 4.4
- TGR: biochemical pActivity 4.35

Compound: PD225596
